# peptide-O-fucosyltransferase activity

Organism: Danio rerio
Source: Gene Ontology annotations
Aspect: molecular function
Evidence codes: IBA biological aspect of ancestor; IEA electronic annotation; ISS sequence or structural similarity

Catalysis of the transfer of an alpha-L-fucosyl residue from GDP-beta-L-fucose to the serine hydroxy group of a protein acceptor.

Genes annotated directly (3):
- pofut1 (protein O-fucosyltransferase 1): enables, IEA; IBA
- pofut3 (protein O-fucosyltransferase 3): enables, IEA; ISS
- pofut4 (protein O-fucosyltransferase 4): enables, IEA; ISS

Identifier: GO:0046922
Parent terms: is a fucosyltransferase activity; is a catalytic activity, acting on a protein
